Structure: tail central nervous system
Species: Mus musculus
Database: Alliance of Genome Resources curated wild-type expression
Identifier: EMAPA:16754
Parent terms: part of central nervous system; part of tail nervous system
Child terms with annotated genes: tail future spinal cord (81); tail spinal cord (23)
Aspect: anatomical structure

Genes expressed here (12):
- Cdx2 (caudal type homeobox 2): (TS20, immunohistochemistry) PMID:8573715
- Fscn1 (fascin actin-bundling protein 1): (TS15, RNA in situ) PMID:15465486
- Fzd9 (frizzled class receptor 9): (TS15, RNA in situ) PMID:10198163
- Gstm5 (glutathione S-transferase, mu 5): (TS23, RNA in situ) PMID:21267068
- Ifrd1 (interferon-related developmental regulator 1): (TS20, RNA in situ) PMID:9722946
- Med24 (mediator complex subunit 24): (TS19, knock-in reporter) PMID:12093747; (TS15, knock-in reporter) PMID:12093747
- Mid1ip1 (Mid1 interacting protein 1 (gastrulation specific G12-like (zebrafish))): (TS19, RNA in situ) PMID:15070402
- Pcbp3 (poly(rC) binding protein 3): (TS22, RNA in situ) PMID:12466854
- Pnn (pinin): (TS19, RNA in situ) PMID:16427813; (TS20, RNA in situ) PMID:16427813
- Rb1 (RB transcriptional corepressor 1): (TS15, RNA in situ) PMID:9150384
- Slc25a46 (solute carrier family 25, member 46): (TS23, RNA in situ) PMID:21267068
- Usp9x (ubiquitin specific peptidase 9, X chromosome): (TS17, RNA in situ) PMID:9178254

Further genes annotated to more specific terms (87):
- Ahnak (AHNAK nucleoprotein)
- Alk (anaplastic lymphoma kinase)
- Cdx4 (caudal type homeobox 4)
- Cyp26a1 (cytochrome P450, family 26, subfamily a, polypeptide 1)
- Daam2 (dishevelled associated activator of morphogenesis 2)
- Dlx5 (distal-less homeobox 5)
- Dusp6 (dual specificity phosphatase 6)
- Efnb1 (ephrin B1)
- Emx2 (empty spiracles homeobox 2)
- Epha1 (Eph receptor A1)
- Ezh2 (enhancer of zeste 2 polycomb repressive complex 2 subunit)
- Fgf8 (fibroblast growth factor 8)
- Foxa1 (forkhead box A1)
- Foxa2 (forkhead box A2)
- Foxd3 (forkhead box D3)
- Foxn2 (forkhead box N2)
- Gad1 (glutamate decarboxylase 1)
- Gadd45a (growth arrest and DNA-damage-inducible 45 alpha)
- Gbx2 (gastrulation brain homeobox 2)
- Gdf11 (growth differentiation factor 11)
- Gdnf (glial cell line derived neurotrophic factor)
- Gli1 (GLI-Kruppel family member GLI1)
- Gli2 (GLI-Kruppel family member GLI2)
- Gli3 (GLI-Kruppel family member GLI3)
- Gpr161 (G protein-coupled receptor 161)
- Grhl3 (grainyhead like transcription factor 3)
- Hes3 (hes family bHLH transcription factor 3)
- Hes5 (hes family bHLH transcription factor 5)
- Hes6 (hairy and enhancer of split 6)
- Hhip (Hedgehog-interacting protein)
- Hoxb13 (homeobox B13)
- Hoxc11 (homeobox C11)
- Hoxc12 (homeobox C12)
- Hoxc13 (homeobox C13)
- Hoxd1 (homeobox D1)
- Hoxd11 (homeobox D11)
- Hoxd13 (homeobox D13)
- Hs6st1 (heparan sulfate 6-O-sulfotransferase 1)
- Htr2b (5-hydroxytryptamine (serotonin) receptor 2B)
- Igdcc3 (immunoglobulin superfamily, DCC subclass, member 3)
- Isl1 (ISL1 transcription factor, LIM/homeodomain)
- Isl2 (insulin related protein 2 (islet 2))
- Itga6 (integrin alpha 6)
- Lin28a (lin-28 homolog A)
- Lin28b (lin-28 homolog B)
- Lingo2 (leucine rich repeat and Ig domain containing 2)
- Lrrtm4 (leucine rich repeat transmembrane neuronal 4)
- Mab21l2 (mab-21-like 2)
- Mcc (mutated in colorectal cancers)
- Msx1 (msh homeobox 1)
- Msx3 (msh homeobox 3)
- Myog (myogenin)
- Ndufb11 (NADH:ubiquinone oxidoreductase subunit B11)
- Nefl (neurofilament, light polypeptide)
- Nkx1-2 (NK1 homeobox 2)
- Npas3 (neuronal PAS domain protein 3)
- Or52e19b (olfactory receptor family 52 subfamily E member 19B)
- Pax3 (paired box 3)
- Pax6 (paired box 6)
- Pcna (proliferating cell nuclear antigen)
- Pimreg (PICALM interacting mitotic regulator)
- Plxdc2 (plexin domain containing 2)
- Pou4f2 (POU domain, class 4, transcription factor 2)
- Ptch1 (patched 1)
- Ptf1a (pancreas specific transcription factor, 1a)
- Rabggtb (Rab geranylgeranyl transferase, b subunit)
- Rhbdl3 (rhomboid like 3)
- Rspo1 (R-spondin 1)
- Sall1 (spalt like transcription factor 1)
- Sbf2 (SET binding factor 2)
- Scube3 (signal peptide, CUB domain, EGF-like 3)
- Sema3a (sema domain, immunoglobulin domain (Ig), short basic domain, secreted, (semaphorin) 3A)
- Sema5b (sema domain, seven thrombospondin repeats (type 1 and type 1-like), transmembrane domain (TM) and short cytoplasmic domain, (semaphorin) 5B)
- Sfn (stratifin)
- Shh (sonic hedgehog signaling molecule)
- Slc35a3 (solute carrier family 35 (UDP-N-acetylglucosamine (UDP-GlcNAc) transporter), member 3)
- Snrk (SNF related kinase)
- Sox2 (SRY (sex determining region Y)-box 2)
- T (brachyury, T-box transcription factor T)
- Tacc1 (transforming, acidic coiled-coil containing protein 1)
- Timeless (timeless circadian clock 1)
- Tle4 (transducin-like enhancer of split 4)
- Vcan (versican)
- Wnt1 (WNT family member 1)
- Zfp40 (zinc finger protein 40)
- Zic2 (zinc finger protein of the cerebellum 2)
- Zic5 (zinc finger protein of the cerebellum 5)
